# Abnormal eyebrow morphology

Organism: Homo sapiens
Source: DisGeNET, all sources
Class: Anatomical Abnormality

Score 0.1 to 0.3 (29):
FAS, DKC1, FBN1, FGFR2, HSPG2, KRT81, KRT83, KRT86, LMNA, LTBP3, PARN, PKP1, SOX10, TERC, TERT, PTPN22, TINF2, RTEL1, WRAP53, SLC29A3, NOP10, SLC39A4, NHP2, SMOC1, XYLT2,
USB1, CTC1, SCARF2, DSG4

UMLS: C4011556
